Organism: Rattus norvegicus
Source: Gene Ontology annotations
Aspect: cellular component
Evidence codes: IBA biological aspect of ancestor; IEA electronic annotation; ISO sequence orthology; ISS sequence or structural similarity

Genes annotated directly (5):
- Card11 (caspase recruitment domain family, member 11): part of, IEA; ISO
- Card9 (caspase recruitment domain family, member 9): part of, IBA; IEA; ISO
- Bcl10 (BCL10, immune signaling adaptor): part of, ISS; IBA; IEA; ISO
- Malt1 (MALT1 paracaspase): part of, IEA; ISO
- Card14 (caspase recruitment domain family, member 14): part of, IEA; ISO

GO term: CBM complex
A protein complex comprising Bcl10, MALT1 and a CARD domain-containing protein (CARD9, CARD10 or CARD11); plays a role in signal transduction during NF-kappaB activation.
Identifier: GO:0032449
Synonyms: CARMA1-BCL10-Malt1 complex
Parent terms: is a intracellular protein-containing complex
